Organism: Drosophila melanogaster
Source: FlyBase gene groups

Members (4):
Vps53, scat, Vps52, Vps51

Gene group: Golgi-associated retrograde protein complex i (GARPI)
Identifier: FBgg0000471
Parent terms: subgroup of Golgi-associated retrograde protein complex (GARP)
